Organism: Mus musculus
Source: Rat Genome Database disease ontology annotations (part 1 of 2)
Evidence codes: IAGP association of genotype and phenotype; IDA direct assay; IEP expression pattern; IMP mutant phenotype; ISO sequence orthology

Genes annotated directly (600):
- Abca4 (ATP-binding cassette, sub-family A member 4): ISO from ClinVar PMID:10413692
- Abcb1a: ISO PMID:19484671
- Abcb4 (ATP-binding cassette, sub-family B member 4): ISO from ClinVar PMID:17726488
- Abcc1: IMP PMID:18931056
- Abl1: ISO from ClinVar PMID:20841568
- Abo: ISO PMID:16008680 | severity, ISO PMID:33328473
- Ace: susceptibility, ISO PMID:19383228; ISO PMID:19484664
- Ackr1: ISO PMID:18827265; ISO PMID:28471517
- Acsl3: ISO PMID:19221603
- Actg1: ISO from ClinVar PMID:25741868
- Actl6a: ISO from ClinVar PMID:25741868
- Ada: susceptibility, ISO PMID:16754522
- Adam33: IEP PMID:19635592; ISO from GAD PMID:15118671; ISO PMID:19940503 | disease progression, ISO PMID:17339047 | susceptibility, ISO PMID:17961406; ISO PMID:18778489
- Adam8: IEP PMID:19373511; IMP PMID:20194813 | severity, ISO PMID:17339047
- Adamts2: ISO from ClinVar PMID:28492532
- Adcy2 (adenylate cyclase 2): ISO from CTD PMID:21912604
- Adcy9: ISO PMID:28076799 | severity, ISO PMID:37579959 | treatment, ISO PMID:21545619
- Adcyap1r1: ISO from CTD PMID:21059121
- Adgrg1: ISO from ClinVar PMID:18414213
- Adgrv1: ISO from ClinVar PMID:24033266
- Adh5: IMP PMID:15919956; ISO PMID:19395503; ISO PMID:19514054 | susceptibility, ISO PMID:17543375
- Adipoq: IMP PMID:19168697
- Adora1: IMP PMID:20400685; ISO PMID:17959644; ISO PMID:19019667
- Adora2a: IDA PMID:16339780; IEP PMID:18310516; IMP PMID:17293374; 1 more
- Adra1b: ISO PMID:19910028
- Adrb2: IMP PMID:19423772; ISO from GAD PMID:15118671; ISO PMID:1655856; 6 more | susceptibility, ISO PMID:19638684 | treatment, ISO PMID:21545619
- Aebp1: ISO from ClinVar PMID:28492532
- Ager: ISO PMID:21920897; ISO from CTD PMID:33075463 | onset, ISO PMID:23304218 | treatment, ISO PMID:23304218
- Agrn (agrin): ISO from ClinVar PMID:28492532
- Agtr1a (angiotensin II receptor, type 1a): IMP PMID:17877756; ISO PMID:19080339
- Agtr2: ISO PMID:19080339
- Aip: ISO from ClinVar PMID:28492532
- Aire: ISO from ClinVar PMID:18682433
- Aldh18a1 (aldehyde dehydrogenase 18 family, member A1): ISO from ClinVar PMID:28492532
- Aldh2: ISO from CTD PMID:11506308; ISO from GAD PMID:15118671
- Alms1: ISO from ClinVar PMID:28492532
- Alox15 (arachidonate 15-lipoxygenase): IEP PMID:19628725; IMP PMID:18692885
- Alox5: IDA PMID:19033731; IEP PMID:11035107; IMP PMID:8879219; 5 more | severity, ISO PMID:16364163 | susceptibility, ISO from OMIM | treatment, ISO PMID:10369259
- Alox5ap: IEP PMID:11035107; IMP PMID:8879219; ISO PMID:10527888; 1 more | susceptibility, ISO PMID:18547289; ISO PMID:20067482
- Ambp: ISO PMID:14621078
- Ang: severity, ISO PMID:16478840
- Ank2: ISO from ClinVar PMID:25650408
- Ankzf1: ISO from ClinVar PMID:28492532
- Anxa1: IMP PMID:22092555
- Areg: ISO from CTD PMID:15696081
- Arg1: IEP PMID:12813022; ISO PMID:12813022; ISO from CTD PMID:19281908; 1 more
- Arg2: IEP PMID:12813022; ISO from CTD PMID:19281908 | severity, ISO PMID:20124949 | susceptibility, ISO PMID:16387594
- Ash1l: ISO from ClinVar PMID:25741868
- Asrgl1: ISO from ClinVar PMID:28492532
- Atp1a3: ISO from ClinVar PMID:25624492
- Atp2a1: ISO from ClinVar PMID:28492532
- Atp7b: ISO from ClinVar PMID:10453196
- Atp8a2: ISO from ClinVar PMID:28492532
- Axin2: ISO from ClinVar PMID:25741868
- B4galt7: ISO from ClinVar PMID:28492532
- Bap1: ISO from ClinVar PMID:25741868
- Bckdk: ISO from ClinVar PMID:25741868
- Bcl2: ISO from CTD PMID:18357729
- Bdkrb2: ISO PMID:14727005; ISO PMID:19038786; ISO PMID:8856156 | onset, ISO PMID:11517947
- Bdnf: ISO PMID:11737043; ISO PMID:12752594; ISO PMID:17584309 | severity, ISO PMID:19895626; ISO PMID:20874832 | susceptibility, ISO PMID:21723144
- Bglap: ISO from CTD PMID:8429434
- Bicd2: ISO from ClinVar PMID:28492532
- Blm: ISO from ClinVar PMID:25741868
- Bmpr1b: ISO PMID:18292470
- Bmpr2: ISO PMID:18292470
- Braf: ISO from ClinVar PMID:16474404
- Brca1: ISO from ClinVar PMID:28492532
- Brca2: ISO from ClinVar PMID:25741868
- C3: IEP PMID:20802484; IMP PMID:11591733; ISO PMID:15278436; 4 more | severity, ISO PMID:20589464
- C3ar1 (complement component 3a receptor 1): IEP PMID:17544263; IEP PMID:20045013; IMP PMID:20802484; 1 more | severity, ISO PMID:15278436; ISO PMID:15940127
- C5ar1: IEP PMID:17544263; IMP PMID:16511606; IMP PMID:20802484 | severity, ISO PMID:15940127
- Ca10: severity, ISO PMID:24407380
- Cacna1s: ISO from ClinVar PMID:25741868
- Card11: ISO from ClinVar PMID:28492532 | susceptibility, IMP PMID:16751370
- Carm1: ISO PMID:20423833
- Casp1: ISO PMID:12396474
- Cat (catalase): IDA PMID:16622028; ISO from CTD PMID:18048809; ISO PMID:18048809; 1 more | severity, ISO PMID:19475625
- Ccl1: ISO PMID:20455898
- Ccl11 (C-C motif chemokine ligand 11): IEP PMID:18250471; IMP PMID:17060636; IMP PMID:9034156; 4 more | severity, ISO PMID:20704746 | susceptibility, ISO PMID:17845580 | treatment, ISO PMID:22932891
- Ccl17 (C-C motif chemokine ligand 17): IDA PMID:15947487; IEP PMID:20074456; IMP PMID:11160256; 2 more
- Ccl19: ISO PMID:16959919
- Ccl2: IEP PMID:12055264; ISO PMID:17964702; ISO from CTD PMID:19373627; 2 more | severity, ISO PMID:19373627 | treatment, IDA PMID:25441643
- Ccl20: ISO PMID:18422729; ISO PMID:22469443
- Ccl22 (C-C motif chemokine ligand 22): IEP PMID:18316417; IMP PMID:10384142; ISO PMID:15993846; 1 more
- Ccl24: IMP PMID:17060636; ISO PMID:12761043; ISO PMID:12952266; 3 more | susceptibility, ISO PMID:15207712
- Ccl26: ISO PMID:15207712; ISO PMID:16304252; ISO PMID:18712274 | treatment, IDA PMID:25530546; ISO PMID:25399816
- Ccl27a: ISO PMID:19541356
- Ccl28: IEP PMID:16290206
- Ccl4: ISO PMID:18774390
- Ccl5 (C-C motif chemokine ligand 5): IEP PMID:20092989; ISO PMID:18208670; ISO PMID:27145233; 1 more | susceptibility, ISO PMID:20430255
- Ccl7: IEP PMID:19965981; ISO PMID:21388664
- Ccr1: IEP PMID:15654816 | severity, IMP PMID:15593301
- Ccr2: IEP PMID:19917684; ISO PMID:23454776 | susceptibility, ISO PMID:17298432
- Ccr3: IDA PMID:19657453; IMP PMID:17145927; IMP PMID:18699933; 4 more
- Ccr4: ISO PMID:15993846
- Ccr5: IEP PMID:18094012; IMP PMID:16474097; ISO PMID:15256090; 1 more
- Ccr6: IEP PMID:19917684
- Ccr7: IEP PMID:19917684
- Ccr8: ISO PMID:15993846
- Cd14: ISO PMID:16387800; ISO from CTD PMID:17607003; ISO PMID:19096003 | severity, ISO PMID:15940135 | susceptibility, ISO PMID:18312481
- Cd1d1: susceptibility, IMP PMID:20304473
- Cd209a: ISO PMID:21471959
- Cd274: treatment, IMP PMID:26378990
- Cd28: ISO PMID:21356099
- Cd40: IEP PMID:20941750; ISO PMID:19159017; ISO PMID:19220210 | treatment, ISO PMID:20205594
- Cd40lg: severity, IMP PMID:9502776
- Cd80: IEP PMID:21051864; IEP PMID:21352203; IEP PMID:21440530
- Cd86: IEP PMID:20941750; IMP PMID:9551945; ISO PMID:17513529; 2 more | treatment, IMP PMID:25344652
- Cdh1: ISO PMID:21540309
- Cdhr3: ISO from CTD PMID:24241537; ISO PMID:39915850 | onset, ISO PMID:28318885 | severity, ISO PMID:24241537 | susceptibility, ISO PMID:33213402 | treatment, ISO PMID:31610042
- Cdk13: ISO from ClinVar PMID:25741868
- Cftr (CF transmembrane conductance regulator): ISO from ClinVar PMID:10639207 | susceptibility, ISO PMID:20298391
- Chat: ISO PMID:17328924
- Chd8: ISO from ClinVar PMID:25741868
- Chek2: ISO from ClinVar PMID:10617473
- Chi3l1: ISO from ClinVar; ISO PMID:18003958; ISO PMID:19414556; 1 more | susceptibility, ISO from OMIM
- Chia1: IEP PMID:14734765; IMP PMID:19548841; ISO PMID:15192232; 1 more
- Chit1: ISO PMID:26372680 | treatment, IMP PMID:36934237; IMP PMID:37890698
- Chml: ISO PMID:18343558
- Chrm1 (cholinergic receptor, muscarinic 1, CNS): ISO PMID:16931638
- Chrm2: ISO PMID:19308904
- Chrm3: IMP PMID:18348887 | severity, ISO PMID:20394512
- Chrna2: susceptibility, ISO PMID:19426955
- Chrnb2 (cholinergic receptor nicotinic beta 2 subunit): ISO from ClinVar PMID:26467025
- Chuk: IMP PMID:21496385
- Clca1: IMP PMID:11296262; ISO PMID:17898169 | susceptibility, ISO PMID:15318163
- Clcn4 (chloride channel, voltage-sensitive 4): ISO from ClinVar PMID:28492532
- Cldn18: ISO from CTD PMID:27215490
- Clec16a: ISO PMID:34103634
- Cln8: ISO from ClinVar PMID:28492532
- Cma1: severity, ISO PMID:20813890 | susceptibility, ISO PMID:15924217
- Cmtr1: exacerbates, ISO PMID:26734457
- Cnksr2: ISO from ClinVar PMID:25741868
- Col12a1: ISO from ClinVar PMID:25741868
- Col1a1: ISO from ClinVar PMID:11113887
- Col1a2: ISO from ClinVar PMID:11288717
- Col2a1: ISO from ClinVar PMID:20179744
- Col3a1 (collagen, type III, alpha 1): ISO from ClinVar PMID:25741868
- Col4a1: ISO from ClinVar PMID:17078022
- Col5a1 (collagen, type V, alpha 1): ISO from ClinVar PMID:19344236
- Col6a1: ISO from ClinVar PMID:20302629
- Col6a2: ISO from ClinVar PMID:17886299
- Col6a3: ISO from ClinVar PMID:28492532
- Col6a5: susceptibility, ISO PMID:24260339
- Col9a1: ISO from ClinVar PMID:28492532
- Coro1a (coronin, actin binding protein 1A): ISO from ClinVar PMID:28492532
- Crhr1: ISO PMID:16113459; ISO PMID:19663668
- Crhr2: ISO PMID:18408560
- Crlf2: ISO PMID:26999524; ISO PMID:28972901 | ameliorates, IMP PMID:18757241
- Crp: ISO PMID:21140796
- Csf2: IEP PMID:20405019; IMP PMID:9717963 | severity, ISO PMID:19213775
- Csf2rb: ISO PMID:17145927
- Csf2rb2: ISO PMID:17145927
- Csf3 (colony stimulating factor 3 (granulocyte)): IEP PMID:20405019; ISO PMID:21396376
- Csgalnact1: ISO from ClinVar PMID:28492532
- Ctla4: IEP PMID:16677453; IMP PMID:12956753; IMP PMID:17237396; 6 more | severity, ISO PMID:12114354; ISO PMID:15871446 | treatment, IDA PMID:11726402
- Ctnna1 (catenin alpha 1): ISO from ClinVar PMID:28492532
- Ctnna3: ISO from CTD PMID:19187332 | treatment, ISO PMID:24407380
- Ctsc (cathepsin C): ISO from ClinVar PMID:28492532
- Ctss: ISO PMID:11678341; ISO PMID:25785111; ISO PMID:39719614 | susceptibility, ISO PMID:27249607 | treatment, IEP PMID:37451150; ISO PMID:39719614
- Cttn: severity, ISO PMID:18521921
- Cubn: ISO from ClinVar PMID:25741868
- Cul4b: ISO from ClinVar PMID:10978355
- Cx3cl1: ISO PMID:14657873
- Cx3cr1 (C-X3-C motif chemokine receptor 1): IMP PMID:21037587; ISO PMID:17082760
- Cxcl1: severity, ISO PMID:20371397
- Cxcl10: IMP PMID:11994485; ISO PMID:16602032; ISO PMID:17302903
- Cxcl14: ISO from CTD PMID:21150878; ISO PMID:21150878
- Cxcl2: IEP PMID:20045013
- Cxcl3: severity, ISO PMID:20371397
- Cxcl5: IEP PMID:9620668; ISO PMID:17234659
- Cxcl9: IMP PMID:15210824
- Cxcr3: IEP PMID:18094012; ISO PMID:17641057 | severity, ISO PMID:16548899 | susceptibility, ISO PMID:16043121
- Cyba (cytochrome b-245, alpha polypeptide): susceptibility, ISO PMID:18716406; ISO PMID:19459419
- Cyp1a1: IEP PMID:12415424
- Cyp24a1: ISO PMID:27026514
- Cyp27b1: ISO PMID:27026514 | severity, ISO PMID:29502202 | susceptibility, ISO PMID:36839181
- Cyp2d22: ISO PMID:19575027
- Cyp2e1: IEP PMID:17081494; ISO PMID:20514434; ISO from CTD PMID:28807506
- Cyp2r1: ISO PMID:27026514 | susceptibility, ISO PMID:29502202
- Cysltr1: IMP PMID:16387808; IMP PMID:17689528; ISO PMID:11591188; 4 more | severity, ISO PMID:16123393 | sexual dimorphism, ISO PMID:19080797
- Cysltr2: ISO PMID:15454733; ISO PMID:15475736
- Dars2: ISO from ClinVar PMID:17384640
- Dcn: ISO PMID:16387756
- Def6: ISO from ClinVar PMID:28492532
- Defb1: ISO PMID:16435024 | susceptibility, ISO PMID:15696078
- Dennd1b: severity, ISO PMID:28668455
- Dennd5b: ISO from ClinVar PMID:25741868
- Des: ISO from ClinVar PMID:28492532
- Dmd (dystrophin, muscular dystrophy): ISO from ClinVar PMID:16770791
- Dnah11: ISO from ClinVar PMID:25741868
- Dnah5: ISO from CTD PMID:21912604
- Dnajb6: ISO from ClinVar PMID:28492532
- Dnmt1: IEP PMID:23196709; ISO from CTD PMID:23423710
- Dock8: ISO from ClinVar PMID:14722525
- Dok7: ISO from ClinVar PMID:25741868
- Dpp10: ISO PMID:14566338; ISO from GAD PMID:15118671; ISO PMID:17967935; 2 more
- Drp2: ISO from ClinVar PMID:25741868
- Dsp: ISO from ClinVar PMID:25741868
- Duox2: ISO from ClinVar PMID:25741868
- Dync1h1: ISO from ClinVar PMID:25741868
- Ear1: treatment, ISO PMID:32185952; ISO PMID:37138476
- Ebi3 (Epstein-Barr virus induced gene 3): IMP PMID:21255010
- Edn1: ISO PMID:11668616; ISO from CTD PMID:16981460; ISO PMID:20588001
- Ednra: IMP PMID:17448648; IMP PMID:18632188
- Ednrb: IMP PMID:18632188; ISO PMID:15245576; ISO PMID:17470272
- Egfr: IEP PMID:21072743; IMP PMID:21224214; ISO PMID:19954006 | severity, ISO PMID:12580917
- Egr1: IMP PMID:11254538; ISO PMID:18507785; ISO PMID:18774390
- Ehf: susceptibility, ISO PMID:25648666
- Eln: ISO from ClinVar PMID:10942104
- Elp1: ISO PMID:11281413
- Emsy: ISO PMID:31812328 | susceptibility, ISO PMID:33213402
- Ephx1 (epoxide hydrolase 1, microsomal): susceptibility, ISO PMID:17711870
- Epx: ISO PMID:26645423 | disease progression, ISO PMID:20813885 | severity, ISO PMID:12199967
- Erbin: ISO from ClinVar PMID:28492532
- Esr2 (estrogen receptor 2 (beta)): ISO PMID:18375789
- Etfdh: ISO from ClinVar PMID:16510302
- F2: ISO PMID:21658190; ISO PMID:21711961
- F2rl1 (F2R like trypsin receptor 1): ISO PMID:19864598
- F7: treatment, ISO PMID:24523826
- Fancd2: ISO from ClinVar PMID:25741868
- Fancg: ISO from ClinVar PMID:25741868
- Fas: ISO PMID:16337971
- Fasl: ISO from ClinVar PMID:28492532
- Fbn1 (fibrillin 1): ISO from ClinVar PMID:25741868
- Fbn2: ISO from ClinVar PMID:25741868
- Fcer1a: ISO PMID:21388666 | severity, ISO PMID:20937062
- Fcgr2b: IMP PMID:20179765
- Fcgr4: susceptibility, ISO PMID:18199088
- Fga: treatment, ISO PMID:24523826
- Fkrp: ISO from ClinVar PMID:28492532
- Flg: susceptibility, ISO PMID:19538357
- Flna: ISO from ClinVar PMID:25741868
- Flvcr1: ISO from ClinVar PMID:21070897
- Foxp1: ISO from ClinVar PMID:25741868
- Foxp3: ISO from CTD PMID:27965764 | treatment, IDA PMID:27633092
- Fpr1: ISO from ClinVar PMID:28492532
- Frmd6: ISO PMID:22432035
- Fut2: severity, ISO PMID:33328473
- Fyn: ISO PMID:17703099
- Gaa: ISO from ClinVar PMID:18414213
- Gars1: ISO from ClinVar PMID:28492532
- Gata2: ISO from ClinVar PMID:25741868
- Gata3: ISO PMID:9949310 | severity, ISO PMID:27079298 | treatment, ISO PMID:16635408; ISO PMID:18186587
- Gbe1: ISO from ClinVar PMID:25741868
- Gc: IMP PMID:21169467; ISO PMID:21169467; ISO PMID:37407930 | severity, ISO PMID:22460073; ISO PMID:24007655 | susceptibility, ISO PMID:21810276; ISO PMID:24447085; ISO PMID:24745702; 1 more | treatment, IMP PMID:28846076; ISO PMID:24007655; ISO PMID:24969716
- Gfer: ISO from ClinVar PMID:25741868
- Gins1: ISO from ClinVar PMID:28492532
- Gjb2: ISO from ClinVar PMID:10204859
- Glcci1: severity, ISO PMID:27133712; ISO PMID:34529984 | treatment, ISO PMID:27133712; ISO PMID:29384926
- Gli2: ISO from ClinVar PMID:28492532
- Gnao1: ISO from ClinVar PMID:25741868
- Gnas: ISO from ClinVar PMID:11600516
- Gpr179: ISO from ClinVar PMID:22325361
- Gsta1: susceptibility, ISO PMID:20374258
- Gstm1: ISO from CTD PMID:16870661; ISO PMID:21051083 | resistance, ISO PMID:17651144 | susceptibility, ISO PMID:11075422
- Gstm3: ISO PMID:11470996; ISO PMID:17550934
- Gstm5: ISO PMID:11470996; ISO PMID:17550934
- Gsto2: susceptibility, ISO PMID:20374258
- Gstp1: ISO from CTD PMID:11994713; ISO PMID:15693909; ISO PMID:18709160; 2 more | disease progression, ISO PMID:18057098 | severity, IAGP PMID:18787219; ISO PMID:10806136 | susceptibility, ISO PMID:20210814
- Gstt1: ISO PMID:15300848; ISO PMID:21051083 | susceptibility, ISO PMID:11075422
- Gucy2e (guanylate cyclase 2e): ISO from ClinVar PMID:10951519
- H1f4: ISO from ClinVar PMID:23945933
- H2-Aa: ISO PMID:10051703; ISO from CTD PMID:10792356; ISO PMID:11802952; 2 more
- H2-Ab1: ISO from CTD PMID:10792356; ISO PMID:11802952; ISO PMID:12890388; 2 more | disease progression, ISO PMID:20214848 | susceptibility, ISO PMID:20159242
- H2-Ea (histocompatibility 2, class II antigen E alpha): susceptibility, ISO PMID:20159242
- H2-Eb1: ISO PMID:10051703; ISO from CTD PMID:16792590; ISO PMID:19439981; 2 more | severity, ISO PMID:20486920 | susceptibility, ISO PMID:20159242
- H2-M2: susceptibility, ISO PMID:28380482
- H2-M3: ISO from CTD; ISO PMID:15611928 | susceptibility, ISO from OMIM
- H2-Pa (histocompatibility 2, P region alpha locus): susceptibility, ISO PMID:21814517
- Havcr1: ISO PMID:20628202
- Havcr2: IMP PMID:17517968
- Hbb-b1: ISO from ClinVar PMID:11830454
- Hc: IAGP PMID:20802484; IEP PMID:10973279; ISO PMID:11591795; 1 more | severity, ISO PMID:20143644
- Hdac2: ISO PMID:20538962
- Hdc: ISO PMID:20608921
- Hif1a (hypoxia inducible factor 1, alpha subunit): treatment, IEP PMID:18160846
- Hivep2: ISO from ClinVar | treatment, ISO PMID:32119686
- Hmgcr: ISO PMID:20084838
- Hmox1: IDA PMID:20596599; ISO from CTD PMID:18048809 | severity, ISO PMID:16196283
- Hnmt: ISO from OMIM; ISO PMID:10803682; ISO from CTD PMID:17651147; 2 more
- Hp: ISO PMID:21169467; ISO PMID:21471098
- Hpgds: ISO PMID:27145233
- Hrh1: ISO PMID:23448392
- Hsd11b2: ISO from CTD PMID:11932298
- Htr2a: ISO from CTD PMID:25322896
- Htr2c: ISO from ClinVar | severity, ISO PMID:37238670
- Htr4: susceptibility, ISO PMID:21382128
- Icam1: IEP PMID:20400685; ISO from CTD PMID:17014439; ISO PMID:20205697; 1 more
- Ifng: IDA PMID:19542437; ISO from GAD PMID:15118671; ISO PMID:20817868 | resistance, IDA PMID:20953328 | treatment, IMP PMID:12396623
- Ifngr1: IAGP PMID:21737883; ISO PMID:12851715
- Ifnl3: ISO from CTD PMID:22295096
- Ift172: ISO from ClinVar PMID:25741868
- Ift74: ISO from ClinVar PMID:25741868
- Ighmbp2: ISO from ClinVar PMID:28492532
- Ikzf3: ISO from CTD PMID:25256354
- Il10: IEP PMID:20644177; IMP PMID:20237464; ISO PMID:20121766; 3 more | susceptibility, ISO PMID:12938145 | treatment, IMP PMID:21998459
- Il12a: IMP PMID:17056578; IMP PMID:17548618
- Il12b: severity, ISO PMID:12241719; ISO PMID:15322986 | susceptibility, ISO PMID:16210052
- Il12rb1: ISO PMID:15108702
- Il12rb2: ISO from ClinVar PMID:25741868
- Il13: IDA PMID:12091879; IEP PMID:16393274; IEP PMID:32570040; 11 more | severity, IMP PMID:18258919; ISO PMID:11758895; ISO PMID:18328894; 1 more | susceptibility, ISO from OMIM; ISO PMID:11588017; ISO PMID:15315330; 3 more
- Il13ra1: IDA PMID:11714828; IEP PMID:20383033; IMP PMID:18480254; 1 more
- Il13ra2: IEP PMID:20383033; IMP PMID:17885690; ISO PMID:21462799
- Il15: IMP PMID:11160248; IMP PMID:15843549; ISO PMID:15131572; 1 more
- Il16: IMP PMID:10585533; ISO PMID:16387589; ISO PMID:16734115 | severity, ISO PMID:12872394
- Il17a: IEP PMID:30655284; IMP PMID:20351038; ISO PMID:15730730; 7 more | onset, ISO PMID:30304965 | severity, ISO PMID:27931975 | susceptibility, ISO PMID:20437253
- Il17f (interleukin 17F): ISO PMID:20538817; ISO PMID:21196754; ISO PMID:22312940; 6 more | onset, ISO PMID:30304965 | severity, ISO PMID:24960440 | sexual dimorphism, ISO PMID:22812194; ISO PMID:30036556 | treatment, IEP PMID:30655284
- Il17rb: IMP PMID:25273095
- Il18 (interleukin 18): IMP PMID:18826499; IMP PMID:20497957; ISO PMID:20497957 | disease progression, ISO PMID:11174201 | severity, ISO PMID:17767553; ISO PMID:19745201 | susceptibility, ISO PMID:16433859; ISO PMID:18200581
- Il18r1: IEP PMID:11972614; ISO PMID:18382474; ISO PMID:18774397; 2 more
- Il19: IEP PMID:15557163
- Il1a: ISO PMID:18763028
- Il1b: IDA PMID:19684087; ISO PMID:19842845; ISO PMID:29857009; 2 more | susceptibility, ISO PMID:18926055
- Il1rl1: IEP PMID:17623648; IMP PMID:17407196; IMP PMID:19179489; 8 more | susceptibility, ISO PMID:21281963
- Il1rn: ISO PMID:11027520; ISO PMID:16724092; ISO PMID:18763028; 1 more | severity, ISO PMID:10843772 | susceptibility, ISO PMID:15020290; ISO PMID:16409203; ISO PMID:17107994; 1 more
- Il2: ISO PMID:20926789 | susceptibility, ISO PMID:16333313
- Il21: ISO PMID:18802358; ISO PMID:27931975
- Il22: IMP PMID:21789181; ISO PMID:21297073; ISO PMID:27931975 | severity, ISO PMID:21535180 | treatment, ISO PMID:21998459
- Il22b: ISO PMID:21297073; ISO PMID:27931975 | severity, ISO PMID:21535180
- Il23a: ISO PMID:35325374
- Il23r: IMP PMID:19935773
- Il25: IEP PMID:25273095
- Il27 (interleukin 27): IDA PMID:17878337; IDA PMID:19542437; ISO PMID:20817868 | susceptibility, ISO PMID:17318299 | treatment, IMP PMID:26595888
- Il27ra: IMP PMID:16081811
- Il2ra: IMP PMID:20525707; IMP PMID:21377197
- Il2rb (interleukin 2 receptor, beta chain): IMP PMID:18641329; ISO PMID:20860503
- Il3: susceptibility, ISO PMID:15372320; ISO PMID:24684517
- Il33: ISO from CTD PMID:19198610; ISO PMID:24960440 | severity, ISO PMID:25746970 | treatment, IMP PMID:28947081
- Il4: IEP PMID:21354484; IEP PMID:32570040; IMP PMID:21375458; 5 more | treatment, ISO PMID:24946644
- Il4ra (interleukin 4 receptor, alpha): IAGP from MouseDO; IMP PMID:19770271; IMP PMID:20605987; 7 more | disease progression, ISO PMID:17170387 | severity, ISO PMID:18425216 | susceptibility, ISO PMID:11709756; ISO PMID:12133990; ISO PMID:12940513; 3 more
- Il5: IEP PMID:11159041; IEP PMID:15626484; IEP PMID:22085848; 6 more | disease progression, ISO PMID:9493449 | treatment, ISO PMID:25008888
- Il5ra: IMP PMID:10848907; IMP PMID:17276963; ISO PMID:10224351; 3 more
- Il6: IDA PMID:20840469; IDA PMID:21115736; ISO PMID:20658762; 3 more
- Il6ra: IDA PMID:21115736; IMP PMID:17496315; ISO from CTD PMID:29902480
- Il9: IEP PMID:15531759; IMP PMID:12153980; IMP PMID:17446528; 2 more
- Il9r: ISO PMID:10629460
- Insig2 (insulin induced gene 2): ISO PMID:22355322
- Iqsec2: ISO from ClinVar PMID:28492532
- Irak1: ISO PMID:19968634
- Irak3: ISO from ClinVar PMID:25741868 | susceptibility, ISO from OMIM
- Irak4: ISO PMID:33020954

Disease: asthma
A bronchial disease that is characterized by chronic inflammation and narrowing of the airways, which is caused by a combination of environmental and genetic factors. The disease has symptom recurring periods of wheezing (a whistling sound while breathing), has symptom chest tightness, has symptom shortness of breath, has symptom mucus production and has symptom coughing.
Identifier: DOID:2841
Synonyms: AS1; asthmas; bronchial asthma
Parent terms: is a respiratory allergy; is a bronchial disease; is a obstructive lung disease
Child terms with annotated genes: chronic asthma (107); acute asthma (7); Platelet-Activating Factor Acetylhydrolase Deficiency (1); neutrophilic asthma (3); Eosinophilic Asthma (5); Asthma and Nasal Polyps (1); steroid-resistant asthma (1)
